Organism: Homo sapiens
Source: Harmonizome dataset GWASdb SNP-Phenotype Associations
Set type: phenotype
Association: gene-phenotype associations by manual GWAS curation
Measurement: genetic association by data aggregation from genome-wide association and other genetic association studies

Genes (44):
- HLA-DRA (major histocompatibility complex, class II, DR alpha)
- NOTCH4 (notch receptor 4)
- HLA-DPA1 (major histocompatibility complex, class II, DP alpha 1)
- TNPO3 (transportin 3)
- STAT4 (signal transducer and activator of transcription 4)
- PSORS1C1 (psoriasis susceptibility 1 candidate 1)
- AGER (advanced glycosylation end-product specific receptor)
- TNXB (tenascin XB)
- CD247 (CD247 molecule)
- TNIP1 (TNFAIP3 interacting protein 1)
- HLA-DPB1 (major histocompatibility complex, class II, DP beta 1)
- SOX5 (SRY-box transcription factor 5)
- HSPA1L (heat shock protein family A (Hsp70) member 1 like)
- WHR1 (winged helix repair factor 1)
- HLA-DQB2 (major histocompatibility complex, class II, DQ beta 2)
- MSH5 (mutS homolog 5)
- GRB10 (growth factor receptor bound protein 10)
- TSBP1 (testis expressed basic protein 1)
- PRRC2A (proline rich coiled-coil 2A)
- OPCML (opioid binding protein/cell adhesion molecule like)
- CDH18 (cadherin 18)
- DYSF (dysferlin)
- SMAD3 (SMAD family member 3)
- CNDP2 (carnosine dipeptidase 2)
- DGKQ (diacylglycerol kinase theta)
- RBMS3 (RNA binding motif single stranded interacting protein 3)
- ASAP1 (ArfGAP with SH3 domain, ankyrin repeat and PH domain 1)
- ZNF423 (zinc finger protein 423)
- SLIT3 (slit guidance ligand 3)
- GALNT17 (polypeptide N-acetylgalactosaminyltransferase 17)
- CACNA2D1 (calcium voltage-gated channel auxiliary subunit alpha2delta 1)
- SFSWAP (splicing factor SWAP)
- ARMC9 (armadillo repeat containing 9)
- TSPAN16 (tetraspanin 16)
- IRAK2 (interleukin 1 receptor associated kinase 2)
- NOL10 (nucleolar protein 10)
- CHODL (chondrolectin)
- NPAS3 (neuronal PAS domain protein 3)
- C1QB (complement C1q B chain)
- SUSD3 (sushi domain containing 3)
- CADPS2 (calcium dependent secretion activator 2)
- FBXO32 (F-box protein 32)
- HPGDS (hematopoietic prostaglandin D synthase)
- IL12RB2 (interleukin 12 receptor subunit beta 2)

Gene set: diffuse cerebral sclerosis
Link: http://jjwanglab.org/gwasdb/gwasdb2/gwasdb2/go_trait/HP:0006918
